CALM1
Homo sapiens, Harmonizome dataset MSigDB Cancer Gene Co-expression Modules

calmodulin 1 (phosphorylase kinase, delta). This gene encodes a member of the EF-hand calcium-binding protein family. It is one of three genes which encode an identical calcium binding protein which is one of the four subunits of phosphorylase kinase. Two pseudogenes have been identified on chromosome 7 and X. Multiple transcript variants encoding different isoforms have been found for this gene.[provided by RefSeq, Oct 2009] (NCBI Entrez Gene Database, 801)

Link: http://www.broadinstitute.org/gsea/msigdb/cards/GCM_CALM1
Set type: co-expressed gene
Association: gene-gene associations by co-expression of genes across collections of microarray samples
Measurement: gene expression by microarray or RNA-seq

Genes (109):
- NCAM1 (neural cell adhesion molecule 1)
- ASAP2 (ArfGAP with SH3 domain, ankyrin repeat and PH domain 2)
- CSRNP2 (cysteine and serine rich nuclear protein 2)
- SCAMP5 (secretory carrier membrane protein 5)
- PNMA8A (PNMA family member 8A)
- NISCH (nischarin)
- WSB2 (WD repeat and SOCS box containing 2)
- VPS52 (VPS52 subunit of GARP complex)
- KDM3B (lysine demethylase 3B)
- GSTA4 (glutathione S-transferase alpha 4)
- SPIRE1 (spire type actin nucleation factor 1)
- NUP133 (nucleoporin 133)
- CLASP2 (cytoplasmic linker associated protein 2)
- FBXW11 (F-box and WD repeat domain containing 11)
- EXOSC6 (exosome component 6)
- YWHAG (tyrosine 3-monooxygenase/tryptophan 5-monooxygenase activation protein gamma)
- APPBP2 (amyloid beta precursor protein binding protein 2)
- MTMR4 (myotubularin related protein 4)
- DDAH1 (dimethylarginine dimethylaminohydrolase 1)
- TNPO2 (transportin 2)
- PREPL (prolyl endopeptidase like)
- USP33 (ubiquitin specific peptidase 33)
- MOAP1 (modulator of apoptosis 1)
- KIF1B (kinesin family member 1B)
- FBXO21 (F-box protein 21)
- XPO6 (exportin 6)
- POGK (pogo transposable element derived with KRAB domain)
- TCHP (trichoplein keratin filament binding)
- SESN3 (sestrin 3)
- ZER1 (zyg-11 related cell cycle regulator)
- ACSL3 (acyl-CoA synthetase long chain family member 3)
- RTN4 (reticulon 4)
- CLEC16A (C-type lectin domain containing 16A)
- MAP4K4 (mitogen-activated protein kinase kinase kinase kinase 4)
- IDS (iduronate 2-sulfatase)
- CLCN3 (Cl-/H+ antiporter 3)
- NAPG (NSF attachment protein gamma)
- PRXL2A (peroxiredoxin like 2A)
- TRIM37 (tripartite motif containing 37)
- NGRN (neugrin, neurite outgrowth associated)
- SNX27 (sorting nexin 27)
- FAM219A (family with sequence similarity 219 member A)
- APC2 (APC regulator of Wnt signaling pathway 2)
- RNF41 (ring finger protein 41)
- STX12 (syntaxin 12)
- CORO2B (coronin 2B)
- GBA2 (glucosylceramidase beta 2)
- HERC2 (HECT and RLD domain containing E3 ubiquitin protein ligase 2)
- CHST10 (carbohydrate sulfotransferase 10)
- ACTRT1 (actin related protein T1)
- DDX17 (DEAD-box helicase 17)
- WBP2 (WW domain binding protein 2)
- TSPYL4 (TSPY like 4)
- FAM168B (family with sequence similarity 168 member B)
- MAPK8IP1 (mitogen-activated protein kinase 8 interacting protein 1)
- KIDINS220 (kinase D interacting substrate 220)
- MRTFB (myocardin related transcription factor B)
- RALGAPA1 (Ral GTPase activating protein catalytic subunit alpha 1)
- ADO (2-aminoethanethiol dioxygenase)
- UBE2K (ubiquitin conjugating enzyme E2 K)
- KIF5C (kinesin family member 5C)
- STMN3 (stathmin 3)
- RERE (arginine-glutamic acid dipeptide repeats)
- BTRC (beta-transducin repeat containing E3 ubiquitin protein ligase)
- MAP1B (microtubule associated protein 1B)
- CDC50A (cell division cycle 50 P4-ATPase accessory subunit A)
- ATP6V1B2 (ATPase H+ transporting V1 subunit B2)
- SELENOI (selenoprotein I)
- USP19 (ubiquitin specific peptidase 19)
- PJA2 (praja ring finger ubiquitin ligase 2)
- EIF4ENIF1 (eukaryotic translation initiation factor 4E nuclear import factor 1)
- LARGE1 (LARGE xylosyl- and glucuronyltransferase 1)
- CCDC92 (coiled-coil domain containing 92)
- CRKL (CRK like proto-oncogene, adaptor protein)
- SIK3 (SIK family kinase 3)
- ANKRD17 (ankyrin repeat domain 17)
- GPRASP2 (G protein-coupled receptor associated sorting protein 2)
- RAN (RAN, member RAS oncogene family)
- VPS26B (VPS26 retromer complex component B)
- CLIP3 (CAP-Gly domain containing linker protein 3)
- MCF2L (MCF.2 cell line derived transforming sequence like)
- NAA30 (N-alpha-acetyltransferase 30, NatC catalytic subunit)
- TTL (tubulin tyrosine ligase)
- KIF3B (kinesin family member 3B)
- LANCL1 (LanC like glutathione S-transferase 1)
- PDXP (pyridoxal phosphatase)
- ABI2 (abl interactor 2)
- PPME1 (protein phosphatase methylesterase 1)
- SLC8A2 (solute carrier family 8 member A2)
- RMDN3 (regulator of microtubule dynamics 3)
- BMPR2 (bone morphogenetic protein receptor type 2)
- MAPK8IP3 (mitogen-activated protein kinase 8 interacting protein 3)
- ZNF275 (zinc finger protein 275)
- CAND1 (cullin associated and neddylation dissociated 1)
- PHF2 (PHD finger protein 2)
- POGZ (pogo transposable element derived with ZNF domain)
- NDFIP1 (Nedd4 family interacting protein 1)
- ZNF84 (zinc finger protein 84)
- DYNC1H1 (dynein cytoplasmic 1 heavy chain 1)
- NCKAP1 (NCK associated protein 1)
- NUAK1 (NUAK family kinase 1)
- DYNC1I2 (dynein cytoplasmic 1 intermediate chain 2)
- FOXO3 (forkhead box O3)
- DUSP26 (dual specificity phosphatase 26)
- CALM1 (calmodulin 1)
- GPR107 (G protein-coupled receptor 107)
- MAP6 (microtubule associated protein 6)
- TAF9B (TATA-box binding protein associated factor 9b)
- GSK3B (glycogen synthase kinase 3 beta)
